# sclerotome development

Organism: Macaca mulatta
Source: Gene Ontology annotations
Aspect: biological process
Evidence codes: IEA electronic annotation

The progression of the sclerotome over time, from its initial formation to the mature structure. The sclerotome is the portion of the somite that will give rise to a vertebra.

Genes annotated directly (3):
- MEOX1 (mesenchyme homeobox 1): involved in, IEA
- PAX1 (paired box 1): involved in, IEA
- SFRP2 (secreted frizzled related protein 2): involved in, IEA

Identifier: GO:0061056
Parent terms: is a mesenchyme development; part of somite development
